Gene set: hsa-miR-1266
Species: Homo sapiens
Database: Harmonizome dataset TargetScan Predicted Nonconserved microRNA Targets
Description: microRNA 1266. microRNAs (miRNAs) are short (20-24 nt) non-coding RNAs that are involved in post-transcriptional regulation of gene expression in multicellular organisms by affecting both the stability and translation of mRNAs. miRNAs are transcribed by RNA polymerase II as part of capped and polyadenylated primary transcripts (pri-miRNAs) that can be either protein-coding or non-coding. The primary transcript is cleaved by the Drosha ribonuclease III enzyme to produce an approximately 70-nt stem-loop precursor miRNA (pre-miRNA), which is further cleaved by the cytoplasmic Dicer ribonuclease to generate the mature miRNA and antisense miRNA star (miRNA*) products. The mature miRNA is incorporated into a RNA-induced silencing complex (RISC), which recognizes target mRNAs through imperfect base pairing with the miRNA and most commonly results in translational inhibition or destabilization of the target mRNA. The RefSeq represents the predicted microRNA stem-loop. [provided by RefSeq, Sep 2009] (NCBI Entrez Gene Database, 100302202)
Link: http://www.targetscan.org/cgi-bin/targetscan/vert_70/targetscan.cgi?mirg=hsa-miR-1266
Set type: microRNA
Association: target gene-microRNA associations predicted using nonconserved miRNA seed sequences
Measurement: association by computational motif search

Genes (587):
NCOR1, CES2, TDO2, FOXC1, ZNF853, PRORP, OAS1, WDR33, UPK3BL1, NKRF, CDCA8, CEP250, TCP11L1, IL22RA2, TRAPPC8, IRAK4, AFG1L, PROM2, LINC03042, GALNT12, SYNPO2, POLH, ASTN1, TRIP13, MUTYH,
NEK11, APTX, PDCD2, TSGA10, KRT1, PSIP1, ATOSB, CHST15, MYO18A, APMAP, HK3, CEBPE, SORCS1, SNED1, ZNF286B, ZNF286A, PIPOX, FBH1, RPL37, TMEM62, CYP4B1, EEF1AKMT3, MKRN1, CLEC4M, AP5B1,
ZXDC, CARD14, AMER1, SENP1, PPP1R3F, GPR45, COL4A2, APCDD1L, ZC3H8, FBXO10, CAPZB, FLAD1, HPS1, CT45A5, GRHL2, EIF4G3, PIGZ, USP48, ZNF677, DUSP3, INSYN2B, GNPAT, SLPI, KCTD7, TBC1D26,
EDC4, PRKAG3, NLRP12, BTN3A2, CDHR1, ARGFX, FAM90A7, NHERF1, SLC10A2, DCHS1, CHRNG, TRIR, OR13A1, BPIFB4, RAB1B, LYRM2, NPAS1, POLR2J3, LAS1L, FAM153A, HOXD8, GZF1, ADPGK, FMOD, PLD6,
DIO1, LOC401052, OLIG2, ARMC5, PBX1, BST2, SEMA4A, SLC25A36, MARK3, PI4KB, HENMT1, GPX3, TRNP1, SP7, TYROBP, SLC35F6, SLN, FAM90A1, DPYSL3, CFAP53, HROB, CCDC43, CS, GNA12, RPUSD4,
TGFA, TMEM101, CYTH4, LRRFIP1, SHISAL1, ATAD3A, LGALSL, ATAT1, PRF1, CSRP1, PRSS50, SMDT1, ATPAF2, FDX2, GIMAP1-GIMAP5, FAM153CP, PHF13, SLC25A44, RGS9BP, PRR23B, MRPL40, MRPL43, SNX19, RIN3, GIMAP5,
CRX, PAK1IP1, ENO2, APOL2, CLVS1, UQCR11, HLA-DQB1, JAKMIP3, NAV1, NFRKB, TERT, SDHAF1, RABEP2, ZNF469, POTEF, CIRBP, RFC1, SH2D6, EPB41L5, PADI1, CSRNP1, ADGRF2P, MRO, RIMBP3C, WDR81,
STX6, CIAO1, APOL4, LITAF, ADAT2, TMED5, SACK1A, SFT2D3, GARIN1B, ARHGAP26, EPHA10, TMC6, UTP15, SLC6A17, COPS7A, HRCT1, SPATA31D4, GPSM3, RIMBP3B, ASB5, HSBP1, ZKSCAN1, MUC1, IP6K2, KLF6,
ARHGEF33, MRPL49, SPATA31D3, ARHGAP31, POLR1A, GSTM3, FAM117A, SLC26A10P, LAMC2, KIAA1755, FAM156A, SDSL, E2F7, POLE, CDK18, ZFYVE27, MTURN, CANT1, MYO1H, PADI2, FAM156B, RBP5, CTIF, TBATA, GGACT,
BAGE, CCDC169-SOHLH2, ITPKC, GRAMD2A, SOHLH2, KLHL12, CHRNA7, HLA-DOB, VPS52, ZSWIM3, FYB1, SLC13A3, NFKBIE, DTX1, AIFM1, WNT4, TTC24, BCKDK, APOL1, SMOC2, ASB7, PROK1, CRHR2, SOX7, ATP1B2,
CACNA1E, UBXN1, SRGAP3, ZNF44, SFRP4, DMAC1, SPMIP5, TMEM201, FAM228A, SPATA2L, EPHB1, HUS1B, FIZ1, EMP1, RNMT, GINS1, CNOT11, GATD1, HSPA9, TADA1, MRPL35, KIF21B, OSGIN1, FBXO30, PABIR3,
SPDEF, LRRC20, MYCL, HIP1, GGA3, ANKS1B, GATB, POLR2J2, CARNS1, AGTRAP, DHRS4L2, MBTPS2, UBIAD1, TSC1, SLC30A2, COL18A1, RNF10, CHMP7, UBE2K, GIPC3, STC1, B3GNT9, CALU, C20orf202, MASP1,
GABRA5, GOLGB1, C16orf90, TMLHE, TSTD3P, ZNF384, POFUT2, OTUD7B, RHOBTB2, GLYATL3, PSMD9, TNNI1, RNFT2, PEX6, KRTAP6-3, EEF2, ARL15, KANK2, STAG3L2, STAG3L3, ZNF322, KIF18A, MITF, HDAC7, UNC13B,
CHID1, ELOB, ABCA5, NKD1, MRS2, FAM217B, MUC5B, AWAT2, FLT4, LAPTM4A, NHLRC4, MAPRE1, PPP1CB, GOLGA3, NF2, TENT5D, UBAP1, PHF19, CMBL, C1QTNF7, MRPL50, MYRF, PLEKHG4B, EGR2, CACNA2D2,
TRIM6, RBM12B, BAIAP2L2, MBP, HEPACAM, CLUH, ATP10D, TRMT10B, METTL16, UBE2R2, BCAS1, ABCC1, KRTAP5-2, PLA2G15, COMTD1, TREML2, TPM3, ZNF3, DISC1, SALL2, MAPK11, HGH1, SYNDIG1, CCDC88B, ATP6V0A1,
MYOZ3, IGF2BP2, ZNF732, PTGFRN, DENND1B, ZNF33A, ZNF98, PPP6R2, LEF1, FUT5, PDE1B, UBE2G1, VAPA, CTCF, MMP14, GSTCD, IL1R1, DDTL, FUNDC2, ADD2, TMEM165, NAA40, MRE11, NEFL, ETFRF1,
KRT76, PAX1, SLC35F1, PBX3, RASSF1, SIGLEC1, MYO19, NSD2, ACP7, FAAP100, VENTX, MTSS2, MDGA1, DHCR7, HEXIM1, ITGA6, ANKRD28, PGAP6, FAXC, GLIS3, PDXP, SMARCD1, RMP64, C3orf18, HECW1,
ZBTB8B, ZNF549, EPHB2, SEPTIN6, MAB21L2, PLCD3, ANKRD22, OPHN1, PTPN3, MKNK2, PPHLN1, CALM3, FAM219A, CAPZA2, TEX19, OR4M2, GCSAML, ATP5IF1, C11orf21, ARHGAP19, CNTNAP5, GFAP, LRRC8E, FBXL8, GPI,
SGSM2, CNGB1, SFTPA2, ZSWIM7, MSX1, VPS13A, SPOP, CDK2, BTBD9, SH3GLB1, TTC7A, F11R, RAB27B, DPP4, S100G, ARMCX5-GPRASP2, TMEM50B, C9orf163, RIC3, PRIMA1, MVB12B, ASPRV1, TPP1, SHOX, MGAT3,
FNBP1, GPRASP2, ZXDB, AJUBA, ERP29, MATR3, CEP41, HAPLN4, LMAN2, ATP6AP2, TRMT61A, PLCG1, NANOS2, PCGF2, KRT74, UTRN, DNAJA2, MAFB, RNF181, ANAPC11, TP53I11, EMILIN3, MYADM, ACAP2, WNT3A,
HCFC2, UPB1, HCP5, USP2, COX18, CD2BP2, CASQ1, SUSD1, GTF2H5, HOXA7, GRID1, NRIP2, DMRT3, SCUBE3, CRYBA2, ITGB3, ZNF263, LVRN, PFKFB4, SHISA5, JMJD6, COL20A1, BOD1, NEMP1, MTFR1,
CXCR1, CLRN3, SLC45A3, EVA1B, SLC24A3, MME, ZNRF1, GASK1B, KIF4A, DPT, LRRC46, PTPRU, BPIFB2, CDC25C, ANXA6, HMGXB3, CLEC12B, SYS1, NAIP, SLC29A4, MSANTD4, DCAF8, TEDDM1, RAB11FIP5, HEPHL1,
RGS16, PFDN1, DTNA, KCNE1, FEZ1, PLA2G4D, ATP6AP1, HPS4, EFHC1, GPX6, RAB2B, CPN2, TM2D2, LRRC27, CREBRF, SLC35C1, ENTR1, NSG2, NRBP2, TVP23A, MEGF8, TSPOAP1, PCOLCE2, FAM199X, CCNP,
MSL1, ZNF12, SMC2, KDM5C, CYP27A1, RRP8, SEZ6, LOC100130705, LMNTD1, GLIPR1L2, RPH3A, IRAK1
